Organism: Sus scrofa
Source: Gene Ontology annotations
Aspect: biological process
Evidence codes: IBA biological aspect of ancestor; IEA electronic annotation

Genes annotated directly (2):
- SCN10A (sodium voltage-gated channel alpha subunit 10): involved in, IBA; IEA
- SCN11A (sodium voltage-gated channel alpha subunit 11): involved in, IBA; IEA

Genes annotated directly: involved in, IBA (12):
- SCN5A (sodium voltage-gated channel alpha subunit 5)
- SCN9A (sodium voltage-gated channel alpha subunit 9)
- CACNA1G (calcium voltage-gated channel subunit alpha1 G)
- CACNA1B (calcium voltage-gated channel subunit alpha1 B)
- SCN3A (sodium voltage-gated channel alpha subunit 3)
- CACNA1C (calcium voltage-gated channel subunit alpha1 C)
- SCN8A (sodium voltage-gated channel alpha subunit 8)
- CACNA1F (calcium voltage-gated channel subunit alpha1 F)
- SCN4A (sodium voltage-gated channel alpha subunit 4)
- CACNA1A (calcium voltage-gated channel subunit alpha1 A)
- SCN2A (sodium voltage-gated channel alpha subunit 2)
- CACNA1I (calcium voltage-gated channel subunit alpha1 I)

Genes annotated directly: involved in, IEA (4):
SCN2B, SCN3B, KCNH2, YWHAH

Further genes annotated to more specific terms (6):
CACNA2D1 CACNA1D HCN4 SCN4B TRPM4 SCN1B

GO term: membrane depolarization during action potential
The process in which membrane potential changes in the depolarizing direction from the negative resting potential towards the positive membrane potential that will be the peak of the action potential.
Identifier: GO:0086010
Parent terms: is a membrane depolarization; part of action potential
Child terms with annotated genes: membrane depolarization during cardiac muscle cell action potential (11)
